familial lipoprotein lipase deficiency
Homo sapiens, Harmonizome dataset DISEASES Text-mining Gene-Disease Association Evidence Scores

OMIM mapping confirmed by DO. [SN]. (Human Disease Ontology, DOID_14118)

Set type: disease
Association: gene-disease associations from automated text-mining of biomedical literature
Measurement: association by text-mining

Genes (28):
LPL, APOC2, GPIHBP1, APOA5, LMF1, PNLIP, LIPC, INTS8, APOB, AMT, APOA2, LCAT, MYDGF, SACS, APOD, APOE, APOA1, ANOS1, USF1, CYP27B1, PABPN1, LPA, HBD, SCN2A, F12,
DLL1, HEXA, APOC3
